Gene set: ENALAPRIL MALEATE
Species: Homo sapiens
Database: Harmonizome dataset DGIdb Drug Targets 2026
Link: https://dgidb.org/results?searchType=drug&searchTerms=ENALAPRIL MALEATE
Set type: drug
Association: protein-drug associations by data aggregation and curation
Measurement: association by data aggregation

Genes (16):
PNPT1, PCGF3, DSP, ACE, AGT, GSR, CCN2, PDE5A, DPP4, HSPA4, MAPK8, NOS1, KDM4A, ADRB2, APEX1, TP53
